Capsicum frutescens: curated Gene Ontology annotations
Source: UniProt-GOA
Evidence codes: IDA direct assay; ISS sequence or structural similarity

alkaloid biosynthetic process (biological process, GO:0009821)
- PUN1 (Acyltransferase Pun1): involved in, ISS PMID:29372506; involved in, ISS PMID:15918882
- PAMT (Vanillin aminotransferase): involved in, IDA PMID:22921003

aminoacyltransferase activity (molecular function, GO:0016755)
- PUN1: enables, ISS PMID:29372506; enables, ISS PMID:15918882

transaminase activity (molecular function, GO:0008483)
- PAMT: enables, IDA PMID:22921003
